# ZNF543 (zinc finger protein 543)

Organism: Homo sapiens
Source: ChEA3 tissue library, circulatory
Content: genes co-expressed with the factor in samples of this tissue

Co-expressed genes (300):
SLC10A1, NOL9, WNK3, ZNF490, GCNT7, RP11-428G5.7, TUNAR, RAP2B, ZNF557, RP11-292B8.2, CTD-2583A14.10, PP2D1, KCNIP4, SYT16, C20orf144, RPL31P58, TAFA2, ZBTB34, RAB39A, IRGQ, FERP1, ZNF426, AC138517.6, GLRA1, PPP1R27,
CDKAL1, RBMY2FP, RP11-290L1.4, AC018463.4, CTD-2515H24.1, ZNF623, BMS1P11, RPL21P121, MGA, ASXL3, FOXI2, ADARB2, CEP44, ACTBP7, ZNF468, TM4SF20, OSTCP1, STRN3, RP11-15H20.8, OTUD7B, CLEC4C, CRB2, APOF, FAM9B, ZNF962P,
AL356289.1, RP11-428P16.3, SEC14L3, KHDRBS2, NUGGC, RP11-43P5.1, CYP4F62P, GDAP2, RLIMP2, ZNF570, NBEAP1, SCGB2A2, VAX1, GPR61, CDC42P4, SLX4IP, SLC25A51P3, SETP9, AKAP10, LGSN, CTD-2325K12.1, SUMO1P2, NPM1P11, ARL6IP1P1, SETP16,
PAK5, BUB1B-PAK6, DPPA2, ZNF726, ZFX, ERICH3, USP12PX, RP11-40G16.1, ZNF418, AL590762.6, AC008132.13, GPRASP3, CTD-2060C23.1, CTD-2290C23.2, RP11-462B18.1, AGBL3, RP11-613F7.1, AC009065.1, PEX13, BMS1P13, CBX1P1, CDC42P3, ULK4, AC136616.1, RP11-244N20.7,
RPL21P127, RP11-680E19.1, AC016582.2, ZNF451, RP11-255B23.1, RP5-961K14.2, LANCL3, TERB2, USP29, TTC5, KNG1, IL12B, TMEM150B, NUTF2P2, ZNF790, HNRNPKP3, BMS1P9, RP11-8J23.1, FSCN1P1, RP11-324H7.1, PCSK2, CEPT1, PAICSP1, CTD-2192J16.17, OTUD6A,
RP11-244J10.1, CTC-512J14.7, GPX1P2, FAM110B, AGBL2, ZNF124, RPS11P6, MTND6P3, ACTG1P21, SMU1, RPL7P20, FUT1, CDC27P1, SETP4, MTFMT, ZNF234, SIGLEC14, RUNDC3B, RPSAP26, CTD-3105H18.14, PEX11A, AC083899.1, AMFR, CDK7P1, DNAJB7,
DHTKD1, ORC2, PRELID2, C19orf67, ZYG11B, LRRD1, SBNO1, CDS2, MOCS3, EXOC8, ARL5C, ADAM17, MDM2, PRLHR, LRTM3, METTL21EP, SPC24, PRSS8, SUDS3, DNAH7, RAB6D, AC004692.5, ELP3, ZNF772, OR1AB1P,
ZNF333, ASB7, MCM9, ZNF90P3, POMK, MTND4P30, ESRRB, TSPAN19, ZNF285, SLC35D4, ZFP2, CDH17, EXOSC6, TCAM1P, ZNF250, AC069282.6, RP11-849F2.10, FAR2P1, RP11-350G24.2, C8orf44, AC069542.1, NT5DC3, RP11-454F8.2, HSPB9, SPICE1,
MTR, RAD17P2, MTND1P10, CPHL1P, AC002310.17, RP11-24B13.2, ACTBP11, ZNF614, GOLGA6L6, RAG1, TMX2P1, NUP43, POTEI, LRRC19, RP11-266I3.1, ACOX1, DUS4L, TULP4, PCDHB11, RP11-365F18.3, RP11-176H8.1, RNF2, CCNI2, NCMAP, NHSL1,
SLC24A2, AFG2A, MSANTD1, HYKK, COL10A1, FFAR4, PRORSD1P, SLC25A51, ZNF70, XPNPEP3, ATL3, RP11-12M9.4, ADGRD2, ACTBP8, CTB-134H23.3, ZNF460, ATP6V0A2, RETREG3, TFAP4, ACTBP9, TPTE2P2, DDX3P1, CHST9, TOR1AIP2, AC129778.2,
PMS2CL, CFAP107, RPS12P26, PCDHA10, ZNF252P, HSPBAP1, NKPD1, TRAPPC2, RP11-730G20.2, NANOGP1, XKR5, ZNF225, FOXK1, PALS2, ZNF286A, AMD1P4, RP11-597D13.7, ZNF765, OR7E162P, HOATZ, PGCKA1, TMPPE, MEI4, DDX52, RP11-169L17.3,
NF2, ZNF236, CACUL1, RFTN2, LRRC7, ZNF624, RNF222, ZNF501, PAFAH1B2, FBXW7, YOD1, LIN7C, LETM1, ACVR2A, GRM6, EIF5AL1, ZNF674, PCDHGB8P, ZNF527, SLC39A9, ETFBKMT, RP11-15J10.8, SAMD13, MIOS, TNFRSF13C
